Organism: Rattus norvegicus
Source: NetPath, Enrichment Map gene sets
Note: members projected from human orthologs

Genes (18):
Nfkb1, Stat3, Map2k1, Eif4e, Stat5a, Mapk1, Stat6, Rela, Mapk8, Akt1, Stat4, Nfkb2, Stat5b, Mapk9, Nfkbia, Mapk14, Stat1, Mapk3

Pathway: TSLP
